Organism: Rattus norvegicus
Source: Gene Ontology annotations
Aspect: biological process
Evidence codes: IBA biological aspect of ancestor; IEA electronic annotation; ISO sequence orthology

Genes annotated directly (5):
- Gmppa: acts upstream of or within, ISO | involved in, IEA; ISO
- Hk1 (hexokinase 1): involved in, ISO
- Mpi (mannose phosphate isomerase): involved in, IEA; IBA; ISO
- Pmm1 (phosphomannomutase 1): involved in, IEA
- Pmm2 (phosphomannomutase 2): involved in, IEA; ISO

GO term: GDP-mannose biosynthetic process
The chemical reactions and pathways resulting in the formation of GDP-mannose, a substance composed of mannose in glycosidic linkage with guanosine diphosphate.
Identifier: GO:0009298
Synonyms: GDP-mannose anabolism; GDP-mannose biosynthesis; GDP-mannose formation; GDP-mannose synthesis
Parent terms: is a nucleotide-sugar biosynthetic process; is a GDP-mannose metabolic process
